Organism: Rattus norvegicus
Source: Reactome, Enrichment Map gene sets
Note: members projected from human orthologs

Genes (484):
Tas2r131, Adcy7, Cxcl11, Pde1a, Adcy8, Cxcl1, Gnaq, Ednra, Ghsr, Mtnr1b, Hcrtr2, Ppp2ca, Tas2r118, Avpr1a, Abr, Prok2, Cdc42, Ccl5, Rps6ka1, Pde1c, P2ry1, Arrb2, Ppp2r1b, Prokr1, Gabbr1,
Ccr5, Fgd1, Gngt1, Nmur2, Htr1d, Akap13, Arhgef33, Arhgef39, Grb2, Akt1, F2rl2, Rgs16, Gng3, Pde7a, Drd4, Gng12, Gnat2, Oprk1, Gprc6a, Itsn1, P2ry4, Vav3, Galr3, Vav1, Gpr39,
Opn1mw, Plekhg2, Pomc, Sos1, Shc1, Cxcl16, Uts2b, Gpr17, Rxfp3, S1pr4, Tas2r140, Sos2, Ptgfr, Mmp3, Plxnb1, Ptger1, Ccr10, Pik3ca, Agtr1, Nmur1, Gng10-ps1, Gng7, Pik3cg, Fgd2, Psap,
Cxcl6, Trpc3, Gnb2, Grk3, Rock2, Ccl20, P2ry14, P2ry13, Arrb1, Sucnr1, Tas2r106, Gnai3, Adra1a, Itpr3, Trpc7, Nps, Rgs18, Pf4, Akt2, Arhgef15, Nmbr, Grm4, Ccr9, Rps6ka3, Fgd3,
Trh, Pde3a, Pde4d, Pde7b, Npff, Ccr4, Hras, Ffar3, Adra2a, Tbxa2r, Rgs9, Hcar2, Arhgef11, Gnrhr, Ptger3, Rgs5, Tac1, Adcy1, Rgs1, Gng4, Gnai2, Fpr2l3, Cx3cl1, Prokr2, Arhgef17,
Pdpk1, C5ar1, Chrm3, Oprl1, P2ry10, Grm3, Rgs7, Dgkz, Tas2r136, Npffr1, Pla2g4a, Pdyn, Oprd1, Prkar1b, Kras, Ffar4, Rhoa, Grm8, Arhgef26, Arhgef16, Tas2r119, Ppp1ca, Ffar2, Cckbr, Gper1,
Sstr4, Tas2r135, Pmch, Mchr1, Tas1r3, Ccl21, Drd3, Grk2, Pde10a, Lpar1, Calm3, Chrm1, Tacr1, Gnrh1, Ntsr1, Htr1f, Lpar4, Npy, Gabbr2, Pde4c, S1pr3, Htr2a, Pde2a, Dgke, Ntsr2,
Itga5, Npy4r, Gna15, Bdkrb2, Npb, Arhgef6, Nmu, Arhgef2, Agtr2, P2ry12, Prex1, Pde8b, Pde4b, S1pr2, Anxa1, Ccr1l1, Arhgef19, Grk5, Sstr5, Lpar5, Sst, Rps6ka2, Kiss1r, Cnr2, Prkar2b,
Aplnr, Mapk3, Hcrt, Edn2, Ptafr, Cxcr4, Kng1, Dgkb, Tas1r2, Gna13, Htr2b, Edn1, Gna14, Pde1b, Akt3, Tas2r144, Ednrb, Tas1r1, Penk, Gpr143, Rgs12, Gng8, Prkar1a, Fgd4, Ppbp,
Adora1, Gnb1, Qrfprl, Prkar2a, Dgkh, F2, Gpr68, Rgs17, Htr2c, Rho, Xcl1, Grm1, Grk6, Ccl6, Rgs4, Pik3r3, Pik3r2, Chrm2, F2rl1, Prkaca, Npw, Cxcl9, Edn3, Vav2, Gnb5,
Uts2, Adcy5, Dgki, Src, Abhd6, Gpr37, Oxtr, Opn5, Adcy3, Dgkk, Ccl11, Prkca, Rgs13, Npy1r, Sstr1, Grpr, Dgkg, Xcr1, Adcy6, Pik3r6, Ackr3, Avp, Btk, Ptgdr2, Cxcr5,
Rgs14, Obscn, C5, Cx3cr1, Dgka, Cxcl13, Cysltr1, Ccl4, Rgs20, Rgsl1, Ccl19, Ccl25, Bdkrb1, Arhgef38, Gnb3, App, Htr5a, Grm7, Oxgr1, Plcb3, Arhgef3, Grm5, Camk4, Ccl1, Plcb1,
Hrh1, Rrh, Pde4a, Adcy4, Cxcl12, Uts2r, Hcrtr1, Npbwr1, Apln, Ccr6, Oxt, Gcg, Ppp2r5d, Adra1d, Egfr, Pde3b, Prkacb, Gna11, Galr2, Tas2r138, Rgs2, Htr1b, Pik3r1, Oprm1, Camkk1,
Gal, C3, Trhr, Lpar2, Cck, Pnoc, Opn4, Gng5, Cxcr2, Tiam1, Prkcd, S1pr5, Pak1, Trio, Tacr3, Adcy9, Arhgef5, Sstr2, Pyy, Chrm4, Tas2r13, Ppp1r1b, Nmb, Pcp2, Tiam2,
P2ry2, Dagla, Arhgef1, Hebp1, Ghrl, Gpr132, Tas2r137, Rgs19, Gpr37l1, Gnal, Pde11a, Itpr1, Ffar1, Ltb4r2, Rhob, Rgs3, Ltb4r, Arhgef9, Qrfp, Ngef, Gast, Hrh4, Arhgef37, Gnaz, Gna12,
Rgs21, Dgkd, Daglb, Mgll, Casr, Cckar, Gcgr, Cysltr2, Arhgef25, Nms, Tacr2, Hcar1, Pik3r5, Ccl27, Gpr4, Ppy, Gpsm2, Rgs8, F2rl3, Lpar3, Galr1, Abhd12, Kiss1, Prkce, Gpsm3,
Camkk2, C3ar1, Rock1, Hbegf, Cxcr1, Gnb4, Gpsm1, Mcf2l, Gng11, Cxcl10, Cxcr3, Arhgef10, Plcb4, Tas2r139, Gpr18, Itpr2, Npy5r, Adra2c, Arhgef10l, Adrb2, F2r, Prkch, Gnat3, Adra2b, Prok1,
Adora3, Lpar6, Plcb2, Tas2r108, Ppp2r1a, Gpr55, Tas2r7, Ect2, Rgr, Opn1sw, Npsr1, Gpr65, Gpr183, Ccl9, Cnr1, Npffr2, Chrm5, Ccr8, Gnai1, Ppp2cb, Gnat1, Cxcl2, Fpr2, Adcy2, Rasgrf2,
Mapk7, Cdk5, Grm2, Pde8a, Net1, Prkcg, Arhgef7, Brs3, Mapk1, Arhgef12, Cxcl3, Grm6, Rln3, Prkcq, Kalrn, Tas2r120, Itgb1, Tac3, Dgkq, Plekhg5, Cxcr6, Tas2r126, Grp, Nras, Nts,
Agt, P2ry6, Sstr3, Adra1b, Ccr3, Opn3, Fpr1, Ccr7, Mcf2

Pathway: GPCR downstream signalling
Identifier: 10184235
